# transferase activity, transferring one-carbon groups

Organism: Drosophila melanogaster
Source: Gene Ontology annotations
Aspect: molecular function
Evidence codes: IEA electronic annotation

Catalysis of the transfer of a one-carbon group from one compound (donor) to another (acceptor).

Genes annotated directly (1):
- Ts (Thymidylate synthase): enables, IEA

Further genes annotated to more specific terms (136):
- jhamt (juvenile hormone acid methyltransferase)
- CG9386 (uncharacterized protein)
- CG8939 (uncharacterized protein)
- Trm7-34 (tRNA methyltransferase 7-34)
- Smyd5 (SET and MYND domain containing, class 5)
- Mt2 (Methyltransferase 2)
- bin3 (bicoid-interacting protein 3)
- CG11109 (uncharacterized protein)
- egg (eggless)
- CG7544 (uncharacterized protein)
- CG7889 (uncharacterized protein)
- ham (hamlet)
- Su(var)3-9 (Suppressor of variegation 3-9)
- CG18853 (uncharacterized protein)
- CG11596 (uncharacterized protein)
- CG2614 (uncharacterized protein)
- CG12822 (uncharacterized protein)
- Ntmt (N-terminal methyltransferase)
- Smyd4-2 (SET and MYND domain containing, class 4, member 2)
- Cmtr1 (Cap methyltransferase 1)
- SmydA-6 (SET and MYND domain containing, arthropod-specific, member 6)
- Nsun2 (NOP2-Sun domain family, member 2)
- SmydA-1 (SET and MYND domain containing, arthropod-specific, member 1)
- Tgs1 (Trimethylguanosine synthase 1)
- Hen1 (Hen1 methyltransferase)
- CG11837 (uncharacterized protein)
- Dph5 (Diphthamide methyltransferase)
- E(z) (Enhancer of zeste)
- SmydA-7 (SET and MYND domain containing, arthropod-specific, member 7)
- CG12128 (uncharacterized protein)
- Art2 (Arginine methyltransferase 2)
- Art1 (Arginine methyltransferase 1)
- trr (trithorax-related)
- CG10584 (uncharacterized protein)
- CG6415 (uncharacterized protein)
- CG9154 (uncharacterized protein)
- Rnmt (RNA guanine-7 methyltransferase)
- CG1750 (uncharacterized protein)
- CG10903 (uncharacterized protein)
- l(2)10685 (lethal (2) 10685)
- CG14100 (uncharacterized protein)
- gpp (grappa)
- NSD (Nuclear receptor binding SET domain protein)
- HemK2 (HemK methyltransferase 2)
- SmydA-9 (SET and MYND domain containing, arthropod-specific, member 9)
- CG11475 (uncharacterized protein)
- csul (capsuleen)
- CG5339 (uncharacterized protein)
- Coq5 (Coenzyme Q5)
- r (rudimentary)
- Nsun5 (Nop2/Sun-like domain containing protein 5)
- CG3808 (uncharacterized protein)
- Setd3 (SET domain containing 3)
- CG12863 (uncharacterized protein)
- HemK1 (HemK methyltransferase 1)
- SmydA-5 (SET and MYND domain containing, arthropod-specific, member 5)
- ash1 (absent, small, or homeotic discs 1)
- Fib (Fibrillarin)
- mtTFB1 (Mitochondrial Transcription Factor B1)
- CG7137 (uncharacterized protein)
- SmydA-2 (SET and MYND domain containing, arthropod-specific, member 2)
- CG1239 (uncharacterized protein)
- CG14683 (uncharacterized protein)
- Smyd4-4 (SET and MYND domain containing, class 4, member 4)
- CG17726 (uncharacterized protein)
- Icmt (Isoprenylcysteine carboxyl methyltransferase)
- CG4045 (uncharacterized protein)
- fid (fire dancer)
- CG33964 (uncharacterized protein)
- CG4565 (uncharacterized protein)
- Samtor (S-adenosylmethionine sensor upstream of TORC1)
- Art4 (Arginine methyltransferase 4)
- Hmt4-20 (Histone methyltransferase 4-20)
- CG9643 (uncharacterized protein)
- Lpt (Lost PHDs of trr)
- aft (adrift)
- CG8067 (uncharacterized protein)
- CG3337 (uncharacterized protein)
- Art6 (Arginine methyltransferase 6)
- Mettl4 (Methyltransferase like 4)
- Gart (GART trifunctional enzyme)
- CG17219 (uncharacterized protein)
- Mettl2 (Methyltransferase like 2)
- CG32281 (uncharacterized protein)
- CG11089 (uncharacterized protein)
- Art8 (Arginine methyltransferase 8)
- Set1 (SET domain containing 1)
- Shmt (Serine hydroxymethyl transferase)
- CG18596 (uncharacterized protein)
- Gnmt (Glycine N-methyltransferase)
- Coq3 (Coenzyme Q3)
- SmydA-4 (SET and MYND domain containing, arthropod-specific, member 4)
- CG14618 (uncharacterized protein)
- CG8545 (uncharacterized protein)
- Set8 (SET domain containing 8)
- SmydA-3 (SET and MYND domain containing, arthropod-specific, member 3)
- Art9 (Arginine methyltransferase 9)
- Smyd3 (SET and MYND domain containing, class 3)
- CG32152 (uncharacterized protein)
- CG10621 (uncharacterized protein)
- CG10947 (uncharacterized protein)
- CG17807 (uncharacterized protein)
- CG11342 (uncharacterized protein)
- CG34195 (uncharacterized protein)
- CG3793 (uncharacterized protein)
- CG2921 (uncharacterized protein)
- CG4161 (uncharacterized protein)
- Set2 (SET domain containing 2)
- Art7 (Arginine methyltransferase 7)
- CG2906 (uncharacterized protein)
- Mettl3 (Methyltransferase like 3)
- mtTFB2 (mitochondrial transcription factor B2)
- Trm7-32 (tRNA methyltransferase 7-32)
- Mettl5 (Methyltransferase like 5)
- rswl (roswell)
- Trm1 (tRNA methyltransferase 1)
- SmydA-8 (SET and MYND domain containing, arthropod-specific, member 8)
- Mrm2 (Mitochondrial rRNA methyltransferase 2)
- CG18661 (uncharacterized protein)
- G9a (G9a)
- CG11474 (uncharacterized protein)
- Art3 (Arginine methyltransferase 3)
- CG1074 (uncharacterized protein)
- Smyd4-1 (SET and MYND domain containing, class 4, member 1)
- CG33230 (uncharacterized protein)
- Trmt61 (tRNA methyltransferase 61)
- agt (O-6-alkylguanine-DNA alkyltransferase)
- trx (trithorax)
- Bhmt (Betaine-homocysteine S-methyltransferase)
- CG5013 (uncharacterized protein)
- CG18048 (uncharacterized protein)
- CG3527 (uncharacterized protein)
- CG10909 (uncharacterized protein)
- Pcmt (Protein-L-isoaspartate (D-aspartate) O-methyltransferase)
- Smyd4-3 (SET and MYND domain containing, class 4, member 3)
- CG13126 (uncharacterized protein)

Identifier: GO:0016741
Parent terms: is a transferase activity
Child terms with annotated genes: methyltransferase activity (131); hydroxymethyl-, formyl- and related transferase activity (5); carboxyl- or carbamoyltransferase activity (1)
